Organism: Caenorhabditis elegans
Source: Alliance of Genome Resources disease annotations
Evidence codes: IEA electronic annotation

Associated genes (1):
- shk-1 (Potassium voltage-gated channel protein shk-1): implicated via orthology, IEA based on KCNA1 (Hsa), Kcna1 (Mmu), Kcna1 (Rno), Sh (Dme)

Disease: episodic ataxia type 1
An episodic ataxia that is characterized by periodic ataxia and frequent myokymic discharges, and has material basis in autosomal dominant inheritance of mutation in the potassium channel gene KCNA1.
Identifier: DOID:0050989
Synonyms: AEM; AEMK; EA1; EAM; episodic ataxia with myokymia; hereditary paroxysmal ataxia with neuromyotonia
Parent terms: is a Myokymia; is a episodic ataxia
